Organism: Xenopus tropicalis
Source: Gene Ontology annotations
Aspect: molecular function
Evidence codes: IBA biological aspect of ancestor; IEA electronic annotation

Genes annotated directly (5):
- MGC107841 (novel acyl-CoA-dehydrogenase protein): enables, IBA
- acad11: enables, IBA
- acadsb: enables, IEA; IBA
- MGC147631: enables, IEA; IBA
- acad9: enables, IEA; IBA

Genes annotated directly: enables, IEA (7):
acad8, acadl, acadm, acads, acadvl, gcdh, ivd

GO term: acyl-CoA dehydrogenase activity
Catalysis of the reaction: a 2,3-saturated acyl-CoA + H+ oxidized [electron-transfer flavoprotein] = a (2E)-enoyl-CoA + reduced [electron-transfer flavoprotein].
Identifier: GO:0003995
Synonyms: acyl CoA dehydrogenase activity; acyl coenzyme A dehydrogenase activity; acyl-CoA reductase activity
Parent terms: is a oxidoreductase activity, acting on the CH-CH group of donors, with a flavin as acceptor
Child terms with annotated genes: glutaryl-CoA dehydrogenase activity (1); long-chain fatty acyl-CoA dehydrogenase activity (1); short-chain fatty acyl-CoA dehydrogenase activity (4); very-long-chain fatty acyl-CoA dehydrogenase activity (1); medium-chain fatty acyl-CoA dehydrogenase activity (1)
